# HP_SOCIAL_AND_OCCUPATIONAL_DETERIORATION

Organism: Homo sapiens
Source: MSigDB 2026.2.Hs, Human Phenotype Ontology

Social and occupational deterioration

Members (12):
HTR2A, MAPT, MTHFR, APOL2, GRIN2A, RTN4R, DRD3, SYN2, EP300, DAOA, CHI3L1, CREBBP

Exact source: HP:0007086
